Organism: Mus musculus
Source: Enrichr library MGI Mammalian Phenotype 2017
Set type: genes associated with a phenotype

Genes (44):
- Acvr2b (activin receptor IIB)
- Aff3 (AF4/FMR2 family, member 3)
- Asxl1 (ASXL transcriptional regulator 1)
- Bmi1 (Bmi1 proto-oncogene, polycomb ring finger)
- Bmpr2 (bone morphogenetic protein receptor type 2)
- Btg2 (BTG anti-proliferation factor 2)
- Cbx2 (chromobox 2)
- Cbx5 (chromobox 5)
- Cdx1 (caudal type homeobox 1)
- Cyp26a1 (cytochrome P450, family 26, subfamily a, polypeptide 1)
- Efna1 (ephrin A1)
- Fgfr1 (fibroblast growth factor receptor 1)
- Gdf11 (growth differentiation factor 11)
- Gtf2a1 (general transcription factor II A, 1)
- Hoxb6 (homeobox B6)
- Hoxb9 (homeobox B9)
- Hoxc10 (homeobox C10)
- Hoxc8 (homeobox C8)
- Jmjd1c (jumonji domain containing 1C)
- Kat2a (K(lysine) acetyltransferase 2A)
- Kmt2a (lysine (K)-specific methyltransferase 2A)
- L3mbtl2 (L3MBTL2 polycomb repressive complex 1 subunit)
- Lhcgr (luteinizing hormone/choriogonadotropin receptor)
- Mllt3 (myeloid/lymphoid or mixed-lineage leukemia; translocated to, 3)
- Mtf2 (metal response element binding transcription factor 2)
- Os9 (amplified in osteosarcoma)
- Pcgf2 (polycomb group ring finger 2)
- Pgap1 (post-GPI attachment to proteins 1)
- Phc2 (polyhomeotic 2)
- Psip1 (PC4 and SFRS1 interacting protein 1)
- Rara (retinoic acid receptor, alpha)
- Rarb (retinoic acid receptor, beta)
- Rarg (retinoic acid receptor, gamma)
- Ring1 (ring finger protein 1)
- Rpl38 (ribosomal protein L38)
- Scmh1 (Scm polycomb group homolog 1)
- Ski (ski proto-oncogene)
- Supt5 (suppressor of Ty 5, DSIF elongation factor subunit)
- Suz12 (SUZ12 polycomb repressive complex 2 subunit)
- Sytl1 (synaptotagmin-like 1)
- THUMPD3-AS1
- Tm9sf4 (transmembrane 9 superfamily member 4)
- Zbtb16 (zinc finger and BTB domain containing 16)
- Zic3 (zinc finger protein of the cerebellum 3)

Gene list: MP:0003036 vertebral transformation
